Organism: Rattus norvegicus
Source: Gene Ontology annotations
Aspect: biological process
Evidence codes: IEA electronic annotation; IEP expression pattern; ISO sequence orthology; ISS sequence or structural similarity

Genes annotated directly (6):
- Zfp703 (zinc finger protein 703): involved in, ISO
- Mgmt (O-6-methylguanine-DNA methyltransferase): involved in, IEP PMID:16086375
- Lats1 (large tumor suppressor kinase 1): involved in, IEA; ISO
- Erbb4 (erb-b2 receptor tyrosine kinase 4): involved in, ISS; ISO
- Irf6 (interferon regulatory factor 6): involved in, IEA; ISO
- Lbh (LBH regulator of WNT signaling pathway): involved in, ISO

Genes annotated directly: acts upstream of or within, ISO (8):
- Zfas1 (ZNFX1 antisense RNA 1)
- Cebpb (CCAAT/enhancer binding protein beta)
- Prlr (prolactin receptor)
- Fgf2 (fibroblast growth factor 2)
- Hoxa5 (homeo box A5)
- Smo (smoothened, frizzled class receptor)
- Elf5 (E74 like ETS transcription factor 5)
- Ptch1 (patched 1)

Further genes annotated to more specific terms (4):
Hif1a Id2 Foxb1 Foxf1

GO term: mammary gland epithelial cell differentiation
The process in which a relatively unspecialized epithelial cell becomes a more specialized epithelial cell of the mammary gland.
Identifier: GO:0060644
Parent terms: is a epithelial cell differentiation; part of mammary gland epithelium development
Child terms with annotated genes: epithelial cell differentiation involved in mammary gland alveolus development (4)
